Set: RPMI 8226
Species: Homo sapiens
Database: Harmonizome dataset BioGPS Cell Line Gene Expression Profiles
Set type: cell line
Association: gene-cell line associations by differential expression of gene across cell lines
Measurement: gene expression by microarray

High expression (1180):
B3GAT3, EVI2B, MACROD1, STS, SMPD3, INPP4A, ADAM15, SETBP1, RASA3, LGMN, CD28, CTSS, NTN3, SCUBE3, THEMIS2, TAPBPL, ITGB7, SNCAIP, IL3RA, TEX14, IGLV2-23, SH3GLB2, LRRN2, RUBCN, CRHR2,
PREB, TNFRSF25, IGKV1D-8, LAIR1, TAC3, BPI, PRAMEF12, PRAMEF11, PCP4, CRYBB1, PRSS2, LCT, DENND4A, CSF2RB, CALCRL, ABCG2, UNC93B1, KRT15, CYBB, FAM174B, PDCD1, MACO1, CALML3, CD8B, IL10RA,
ADAM23, KCNK12, TCN2, GPD1, PVALB, MAP3K1, ST8SIA4, MAST4, WAS, RNASE6, PLA2G15, ARID5A, SYNDIG1, JCHAIN, RASSF4, CORO7, BFSP2, CX3CR1, IGLL3P, LEFTY2, SARDH, RGL1, CXCL9, RFPL3, PAIP2B,
TMEM63A, KCNMB2, NOS1AP, TLX1, EML3, SIGLEC7, LOC284244, CPNE3, PDIA2, WHRN, NXPH4, TENT5C, SLC16A10, EGFL7, COBL, FBXL8, ARHGEF3, BTN3A2, BTN3A3, LILRA2, LY86, SLCO3A1, BTN3A1, FRAS1, IZUMO4,
ACTL8, GGT1, GGTLC1, TNFRSF17, MAF, PTP4A3, CXCL12, DEPTOR, CNMD, LSP1, RASAL1, CCR1, CCR2, CASP10, PPM1H, STARD8, PIM2, MINDY1, LTF, IQGAP2, CCND2, FCMR, RAB36, EEF2KMT, NADK,
MAN2C1, IGL, PROP1, ST6GALNAC4, C3AR1, SFTPA2, SELP, MNX1, SERP1, CYTH1, ABHD14A, CHST12, PPIB, CD38, RNF10, SND1, ADCY7, RHBDF2, SSR1, RWDD2B, CREG1, CLPX, COPE, TYMP, ICAM3,
MYLIP, EDEM3, FKBP2, BCL2, BUD23, RPN1, USP7, UBA5, EVI2A, ABHD3, IFNA1, PAN2, DDX31, TRAPPC9, CARMIL1, BSCL2, TPCN1, SLC25A20, DNAJC4, TBL1XR1, TKFC, SSR4, VIPR2, VPS13B, REPIN1,
DUSP22, VARS1, MYC, LDLRAP1, SMARCA2, GNMT, LIME1, NDUFV2, PTPN18, PPP6C, CLIC2, ZNF639, MAPK3, ATP13A1, TMEM258, UCHL5, SNN, CDYL, PQBP1, SREBF2, TNFRSF1B, LMAN2, NCF4, DPM2, CNDP2,
SPCS1, ATP6V0B, SRM, SMYD3, ATF6B, UBE4B, ORAI2, CLEC7A, GAS6, ZFP36L2, PRDM5, QTRT1, SLC19A1, MYDGF, DDX11, LMAN1, NAA80, IGLV1-40, POLD2, NPDC1, TBC1D13, NSMF, FLI1, KDM3A, ST14,
FADS2, OGDH, RARA, KIAA0040, OFD1, CNKSR2, IGLJ3, PIGN, PRMT2IP, GAB1, CHST8, ITFG2, BTG2, RAPGEF1, NLGN1, XK, HSD17B8, PHYHIP, HDAC5, PIK3IP1, SYNE3, ARHGAP45, IGKC, LIMS3, CHRM3,
CD86, MFNG, PPP1R37, NXF3, CACNG3, CD33, NCKAP1L, CD300A, EPB41, FRMD8, ELL, ADAMTS7, SELPLG, EDA, ELAC1, ZDHHC14, IRF5, MAL, FCER2, HAP1, TPTE, BLNK, GPX7, PDE4A, TMT1A,
KRT6A, IL16, CACFD1, ZER1, PRKCSH, CAMKMT, SLC2A6, VOPP1, TRADD, FKBP8, PDIA4, GANAB, PRDX4, ARPP19, SLC33A1, SEC23B, ALG3, HRH2, PCOLCE2, CD320, DNAJC10, ANKRD12, ARR3, SRPRB, DIMT1,
FOXO3, PMVK, ARHGAP4, ARFGAP2, CDV3, HMGN4, PAAF1, BST2, PHLPP1, OS9, PCYOX1L, ARPC5L, RUSF1, SCAMP2, RPL4, SIAH2, PAQR4, PDIA6, ITM2C, CEACAM21, RNF208, RFX7, KIAA0930, XBP1, DDOST,
SIGMAR1, BBLN, DDX28, TRIM27, BICRAL, ST3GAL6, CABP2, GABRA4, GPAA1, MRPS18B, ALDOC, DCAF8, MECR, CDK2AP2, AARSD1, PUS7, RBM38, CTDSP2, IRF2, ARHGAP6, DKFZP586I1420, PIEZO2, ADTRP, GFOD2, B3GAT1,
BCL2L11, AFF2, HCLS1, PAGE1, JAKMIP2, PRSS1, FAM86C1P, TMCC2, ACAD10, FSTL4, KCNJ12, PIK3R5, NCAM1, DDX51, ICAM4, TRAF1, PRDM1, MRM1, REPS2, WDTC1, BLK, DDN, TNNT3, RCBTB2, MYO7A,
CD4, LAPTM5, SHC3, KLK1, IRF4, SNHG20, SPI1, PTH1R, TCF4, PPCDC, CORO1A, FOXP3, CXXC4, TPD52, AZGP1, GALK2, KLF15, SLC29A1, ACAT1, MYO5A, DAZL, HLA-G, OSBPL9, CACNA1I, CXCR3,
PLCL2, TSR3, G6PC3, CSK, ADPGK, SGF29, INTS13, RRBP1, PIP, THAP12, SLC37A4, UQCRH, LMBRD1, ITPKC, ANAPC1, CYFIP2, SH3BP5, REX1BD, TNFAIP8, HIBCH, GRIA4, HCRTR1, TMEM208, SIDT2, AGK,
TECR, KRT16, UBE2O, VRK3, MIIP, FLOT2, TRPS1, RERE, A4GNT, DPF3, SENP2, PTK2B, ABI1, PTPN6, IDH2, CDK14, GATD3, COQ4, TMEM243, ZBTB38, ERP29, GSPT1, RRP1B, RPN2, SCARB1,
BANF1, ICAM5, ENDOG, TAPBP, TAF7L, FAM174C, PIK3CA, MDC1, NECAP2, BLVRA, PARP1, PEBP1, NUBP2, SCGB2A2, PDCD4, FKBP11, ZNF91, RABGAP1L, TNFRSF13B, NDOR1, SSNA1, GMDS, OGT, SLC6A1, C9orf78,
IDH3G, BCAP31, ATP6V1G2, SHANK2, ENO3, MEPE, KCNN3, PRSS3, SKAP1, STARD5, FHIT, KCNH2, BIN2, LINC00339, AGPAT3, TRAF3IP3, LPL, DGKB, ETV6, PNOC, CR2, PDE3B, MEF2C, RIMBP2, XDH,
CYTIP, PIK3CG, SPAG4, LTB, C11orf71, SH2D2A, RHCE, CXCL10, HSD17B3, TLR1, POLR3E, RAB3IL1, GFOD1, PLA2G4A, CYBA, SLC17A9, MAN1A1, CNPY3, GUSB, EPO, PDK1, KMO, CAPN10, SYNGR2, LOC730101,
UBIAD1, SEC61B, SLC6A3, ACO2, METTL25B, FPGS, ENTR1, CHST15, ATP5F1D, FBXW2, LGTN, SLCO1B1, VEGFB, FLAD1, SREBF1, GHRH, FAH, DTWD1, INO80B, ABHD2, PRDM2, MYCBP, FEM1B, RECQL5, EZH1,
IFI30, DHCR7, IQSEC1, ALG8, SECISBP2L, FIBP, TUB, TCIRG1, PRKN, KCTD12, TPST2, DRG2, MCTP1, CASC3, KNOP1, NT5DC2, GCDH, COQ8A, FAM3A, SSR2, TRAPPC6A, PMPCA, MPI, ATAD3A, RNASET2,
ALS2CL, LYRM4, CCDC22, NDUFV1, TMEM151B, LY96, UBE2J1, WNT6, SLC48A1, INTS5, FGF22, SETD6, TREX1, PALB2, OXR1, MFSD1, HERPUD1, RPS8, TDRKH, POLR2J, SLC7A8, ICA1, CSAD, ADAP2, DNAAF11,
NTF3, MS4A1, POU2AF1, KIF21B, FICD, REEP1, LY6G5C, PTPN7, ICAM2, CD37, EYA2, CD180, FGF9, OLFML2B, NPL, ATP2A3, RASSF2, KIR2DL5A, SIGLEC1, NCF1C, MYBPC2, ELMO1, BTK, IKBKE, ZNF586,
GAS2, CMAHP, ZNF253, SLC2A5, MOGS, CYP2U1, RGS14, SYK, TBL2, CHD5, PLAC8, SLC22A1, ICAM1, RTN3, IMPDH1, TMEM59, PELI1, RHPN1-AS1, AQP7, GLE1, STXBP2, PRL, GYPE, LIMD1, FBXO41,
LSS, POU3F1, NUP153, GNPTAB, ITPR2, SAFB, PMS2P3, HYOU1, FH, CXXC1, TXNDC15, SPIN2A, CCL25, TMEM134, TMEM80, ZNF35, TMEM255A, ANKEF1, ZBTB33, UBP1, MBD1, PCDHB12, BAK1, KANK3, XAB2,
UBXN4, VPREB1, GMIP, APOBEC3B, TUT1, CKLF, JADE3, NUP210, ANAPC2, MBNL1, NOC2L, KDM4B, PPP6R1, CUL9, GDF2, ARHGEF15, CPTP, MYH6, ZXDC, RAP2B, BTNL3, TXNIP, ADGRB1, SIGLEC9, WWOX,
ZMIZ2, CCDC86, PTGES2, DCAF4, SEC62, ACTL6A, SLC30A5, PFKL, RCC1L, NMRK1, SH2B2, LCP2, SGSM3, AGPAT2, SNAPC5, SDF4, SLC13A3, RPS6KB2, EGLN3, CDKN1C, MVD, ABCG1, TLR4, THBS4, CES1,
DENND2D, CDIP1, VAV1, CDH18, FRAT1, IRAG2, NTSR1, KDM5D, RAB26, TNFRSF8, ZBTB48, MUC1, H2AC14, DIPK2B, CHEK2, KCNQ1, CD6, CLDN9, TGM5, SNX1, EHBP1L1, CLCA1, GNL3, P2RX5, USE1,
SOAT2, RPRD2, OR7A5, NCLN, TAF4B, COX5A, MAN2A1, SELENOT, VSTM4, P2RX6, KCNA4, COPS2, MRPS34, PMS2P1, HRH3, PLCG2, BMP7, ESRRA, ACBD4, DAPP1, COPG1, ODAD2, TBC1D9, PIGQ, BCKDK,
NPTXR, KLF3, UBE2E1, TBX6, TFAP4, RCE1, SPOUT1, GCM2, NDUFB5, KAT5, MAPK13, NECAB2, SMAP1, TPSG1, PPIP5K2, EPN1, DUSP13B, APOM, INTS14, PCDH12, UBR2, BAZ2A, RPL22, AP3B1, SMG7,
LBR, SNUPN, ACSF2, PMS1, PARVB, TRIP13, COA7, PSME3IP1, WIPF1, CEP63, TMEM186, CDSN, PPAN, SPEN, SPOP, CUTA, OBSCN, MATN2, TMEM109, GRM5, GGTLC2, RIOK2, TIMM8A, DNAJC1, SIL1,
RHD, CANX, AASDHPPT, SUN2, SLC39A8, SCAMP3, TUFM, KDM7A, CEP85, RPL36A, SF3A2, ZNF592, ROGDI, BTNL8, ARID3A, ZNF93, MED22, PCSK7, SSBP2, CYTH4, CD74, HMG20A, RDH8, CADPS2, ARID3B,
TEDAR, AIF1, ITGB2, ENTPD1, CPA2, HIF3A, PRKACG, P2RX7, SLC27A5, DNAH6, PARD6A, CACNB1, LOC100286895, CD19, RENBP, PRSS16, TAT, KREMEN2, TBC1D30, SLN, PIGV, AUP1, FADS1, AXIN1, PIP4K2A,
TSPO, RPL17, ACSL6, PBXIP1, RPL36, CHRNB2, ASB13, TMC6, ICE2, CABIN1, OR7A17, FAU, AK2, LOC51145, GCN1, ISG20, EEF1G, SEC61A1, TRPA1, NSUN5P1, TAF1, INSIG1, ZNF205, MIEF1, CAD,
MRPL3, BCHE, GNL3LP1, PPP1R14B, OVGP1, CFLAR, TNRC6B, WDR74, GPR15, CALCOCO1, LDHC, RRP1, MEF2D, CHKB, TSPY1, NOX5, GATC, MAP3K10, GPD1L, RSRP1, ADCY3, MAPK8IP3, PTDSS1, CD9, NSUN5P2,
CDK11A, PIGF, DNAJA3, STARD7, ATP6V1B1, NFATC3, FAM86B1, GABRR2, IQSEC2, WWP2, TIMM13, KLF2, NUP214, EIF3D, NTHL1, CPT2, HSD17B10, KCNS1, ARID1A, TERT, EIF1AY, SAG, PAK1IP1, WIPI2, CASP8,
CASP9, PGD, PTCD1, SLC7A6, CYP1A2, GNA14, DSP, TRMT1, FN1, LY6G6D, FNBP1, ZWILCH, CLCN2, PRP4K, PLCL1, SLC17A5, URB2, CBFB, FERMT1, SCNN1B, COL9A2, CD53, H3C10, ADA2, LTB4R,
PSD4, RHOH, GMFG, IRF8, KCNAB2, ARHGAP15, TRABD, ATXN8OS, RASA4, SKIC2, SLC1A4, C1orf56, SLC43A3, EDEM1, BSPRY, MSI1, KRAS, PIM1, FAAH, MYCN, DERL1, FEV, TRDV3, ARHGDIB, IFNAR2,
ARHGAP26, ABCC8, TRIT1, CAMKK2, ADAM5, PCSK2, GTPBP1, CDKN1B, ASIC4, LCP1, NDUFA1, SPSB3, HCK, PPP2R1B, SERPINI1, SYF2, PIK3C3, FAM163A, RBBP4, CYP2C9, NOTCH1, ZFHX2, MNMIP1, KLK3, JTB,
TAF5L, CD209, PDIA5, FDPS, BNIP2, AGAP2, RNPEPL1, TTLL12, PICK1, SAFB2, MR1, ACAA2, TRAP1, GABPB1-IT1, FCER1G, NDUFB3, CRTAC1, SLC25A10, TMX2, HAGH, DDX18, ACP6, TMEM176A, DNPH1, C8A,
SZT2, FAM53B, APBB2, CSNK1G2, HNRNPUL2, APOC4, DPM3, SMARCC1, ITGA2B, RPS25, RORC, PGAP3, BLMH, CEP68, NPBWR2, PPL, RGS11, TRIM38, GP1BA, HCG9, IBA57, HSD3B2, DNAJB9, LPXN, TALDO1,
CTRL, RAB3A, GOLPH3L, ZNF609, HBZ, ADCY1, AIRE, ITIH4, ZDHHC24, NEAT1, MAZ, CLK3, BZW2, HGH1, SPG21, RBM15B, HLA-B, ISCU, CLDN14, ARIH1, CYRIB, LAT2, UPK1B, ALOX5AP, MAP4K1,
PMEL, MYO1F, TPSD1, HS3ST3B1, MIOS, DEF6, PRSS22, ELP6, MEFV, LRPAP1, IRF3, ATF6, SAA3P, SMAD4, MKNK1, AKR1A1, DDB1, BARX2, PADI4, SSTR4, C22orf46P, UBE2G1, TPP2, H2BC7, RBL2,
MCUR1, TMED9, PPP1R2, RBBP9, ENTPD6, AGAP1, CA9, DNAJC12, GPR63, TUT4, TRIM26, CIRSR, INTS11, ZNF556, PSMB10, HADHA, PARK7, UCP2, SEC61G, HCG26, GGA2, TERF2IP, MTO1, HTR5A, MAP2K1,
GLT8D1, ITGAL, LOC100129648, PDE6B, PLA2G6, RNF126, PEX10, P4HB, CACNG4, GMPS, H2BC8, YEATS2, GRN, PLK3, MSL2, CYP51A1, H2BC5, SSBP3, ZNF667, CCR3, HLA-C, PPP1R1A, TM7SF2, CCL21, ATM,
TAL1, KHDRBS2, COA4, HGFAC, MTDH

Low expression (733):
MTG1, GNG10, UBE2C, ATP6V1E1, WSB2, MSRB2, ADO, RFK, RPS6KC1, MAP4K4, STK3, UFD1, SPIN1, HK1, CRTC3, DGCR2, ESD, HPF1, ARMCX5, SEPTIN11, BMPR1A, CRKL, GALNT1, PPP4R1, CCSER2,
TACC1, RAPGEF2, TRAF3, CHMP3, ZDHHC7, NUP58, ABCC5, HPS5, BEX3, PSRC1, ANXA6, PSMC1, PTK2, SEC23A, ADH5, ECHS1, PNMA1, KCTD9, USP33, SAE1, BCL2L13, PTPN1, DZIP3, ENAH, DCUN1D4,
ECD, TECPR2, NCKAP1, ITGB1, HIGD1A, PTPN12, GLO1, MGST3, CHMP5, MAGED1, TLCD3A, PCNX4, GSTO1, PI4KA, ANKLE2, PLPP1, C11orf58, SEPTIN8, VAPB, ACSL3, LSM1, SPINK2, ERCC6L, FEZ2, MKLN1,
ADGRA3, ZNF410, HIP1, ZNF143, SNAP29, ASPH, RRAS2, DMAC2, STRN3, TESK1, GNAQ, CTNNB1, TIGAR, MMP11, SPRY2, UBA6, PDLIM2, COQ6, GALNT11, DNAAF2, SH3GLB1, PFN2, UBE2L3, SNAPC1, NMT1,
RNF130, NAXD, LRRC42, FHL2, INPP5F, RHOC, CDK2AP1, DYNLT1, ARID5B, MRPS28, GMFB, HDDC2, PAPSS1, RIC8A, MFHAS1, TJP1, MAPK1, KDM5B, XPNPEP1, USP32, PXN, BMPR1B, RAB2A, SNX7, LIMA1,
SCCPDH, NXPH3, CACNG5, DHRS7, CUL2, S100A13, TCEAL9, ZNF446, DENND5A, ACO1, MLF1, CCDC87, ECI2, NPC1L1, AHCYL1, TP53I3, SUPT3H, ACTN1, TSC22D1, LPP, HSBP1, NFU1, DRAM1, CORO1B, SWAP70,
ERH, PDHX, EXT2, AGL, CMC2, ACTN4, TNFRSF10B, IFITM2, MPDU1, FZD6, COTL1, GAS2L1, LAMTOR5, ARHGEF10, BTG3, PHYH, ABI2, PYGL, SLC35D2, ERLIN1, EIF4G2, ALCAM, ACTR10, UEVLD, SDCBP,
TDRD7, MBOAT2, ELOC, CGRRF1, TRIP12, PHGDH, MAGEF1, KATNA1, TMEM14A, SEMA6D, MNAT1, MRPL40, CPNE6, GSTM2, EXT1, S100A10, STAM, PKIG, CEBPD, RAB13, CD58, NDEL1, CASKIN2, FBXO3, ACTL7A,
TRIM68, ATP6V1D, DAO, PGRMC1, CNIH4, PRSS23, CD3G, KCNJ1, ATG14, HDGFL3, DENR, SEC24B, TMSB10, HOXC6, MTFR1, PPP2CB, PPP1R15A, ELSPBP1, ANKMY2, UPP1, PALLD, CEP170, FAIM, COQ10B, PSMA4,
RAI14, SLC26A10P, UBXN8, IMPA1, CRYZ, TP53BP1, ALDH7A1, SARS1, TENT4A, DCTN4, GNG12, PERP, RAD1, ERF, CDC42EP4, ARHGAP28, TAX1BP3, TCF7L2, SPATA20, ATP9A, IL13RA1, KIAA1614, MED15, PIGH, SEMA4G,
CREB3, SPDL1, USP46, SGPL1, MAP4K3, GNA11, HOXD10, PPIC, ATP1B1, KIAA0232, UQCRFS1, FZD2, HS2ST1, HACD1, PI4K2A, CAPN2, AMOTL2, PLSCR1, MARK3, ITGAE, BTBD3, NT5M, AGFG1, IFITM3, TRIM32,
SELENOW, ARHGEF17, ARFIP1, BRIX1, BZW1, COMMD8, EPB41L2, H2AZ1, IDH1, HIF1A, SOCS7, POFUT2, DUSP3, AREL1, MET, GTF2H1, AGR2, WDR45B, FAF1, KLHL35, PKN2, KIR2DS3, TMLHE, RASL10A, ARHGAP12,
DIAPH2-AS1, LGALS3BP, PLEKHA5, C5AR2, MYL12B, CAMK2G, PANX1, CCT8L2, CTBP2, RDH11, FAM124B, FHL3, GARRE1, LRCH1, PTPN3, UBE2W, MAP2K4, CSNK1A1, ABCD3, EIF2B2, GYPB, ATMIN, PARVA, ARMH3, TSG101,
PTP4A1, FERMT2, USP12, MTCH1, CAPRIN2, PSMD8, MFF, GOLGA7, SOCS6, ARHGAP5, CLTCL1, EPB41L4A, TERF1, CAB39, CTSL, OR51E2, TCEAL1, ZFYVE21, MAP1LC3B, IP6K2, EGR1, ZC3H14, PPM1A, FFAR3, NRBP1,
SPTA1, SEC61A2, CRY2, TSPAN6, TMEM41B, NR2F2, OR2J3, TWF1, WASF1, ITIH3, GSTP1, SEC14L3, PJA1, MELK, TRIM15, RAB6B, GNLY, CTNND1, HMGCS2, MYO15B, TRIM16, KLHL36, DPY19L4, LAMC1, H3-3B,
SH2D3C, DCK, SDC4, SAV1, LINC00474, ABHD10, RNF4, MINPP1, INTS6, LAMB1, PHF2, TUBB2A, INPP5A, ADD3, TAS2R16, GPX2, SLC20A1, FAT1, ADRA1B, SNX3, YES1, KIF3B, CYP21A2, SMG9, TLR8,
PHC1, YAP1, STK39, MEIS2, OAT, RCN1, ABHD17B, PON2, RRAGA, IFNA10, ATP6V1B2, EHBP1, PRKCA, CDC14B, TCP11L1, CTTN, RBFOX2, H3C11, UBASH3A, TRIL, NOP10, ZNF343, DNAJC13, TUBB6, A4GALT,
MTRR, CAMP, POU3F3, PIGG, MTMR2, XRCC1, PSG3, TTC21B, SLC7A10, ZFAND3, TCAF1, YTHDF3, CLIP1, SCRN1, EPS8, EMC8, SH2B3, LACTB2, SPATS2L, UPK3A, PIMREG, IL22RA1, ARMC1, MBTPS1, AKAP12,
LAG3, LAMC3, DNAJC9, SERPINB5, AHR, COPS5, CDC42BPB, DOC2B, MEAK7, ITGAV, RPF1, CASK, PLA2G3, SOX4, VDAC3, EIF2S2, ASAP1, ZFP36L1, CRK, FNTB, ESS2, ZMYM1, TCEAL4, GNE, TCEA1,
ITGA6, ACTR1A, PCGF3, LOXL3, PMP22, KIFBP, OTUD4, RALB, LAMB2, SLC6A12, RNF186, RAB1A, RBM12B-AS1, SYDE1, ISL1, DNAJB2, SGCB, BRSK2, TGIF1, GNG13, CALM3, HTR2A, PTPRCAP, TBC1D22B, UGDH,
FLNB, ALOX15B, STK38, SLC6A8, FCN3, PSAT1, SPRR1B, CCNE1, GSDME, MICU2, SMARCA1, LBP, TPM1, KIR2DS1, SNX24, ENTPD4, ROCK2, KCND1, TRIM44, FKBP9, DEFB126, NAALADL1, BEND5, EIF4E2, ID1,
VPS26A, SLC7A11, PRKCG, GNAI3, FYN, NFYB, PLA2G2E, PAX1, SMURF1, WARS2, TFG, PSMA6, RIC8B, STAM2, CHMP1A, PSIP1, PIAS4, C19orf73, ANKRD27, SEPTIN10, DYNC1I2, PSMC4, CYFIP1, RFPL2, HTR3B,
NPY6RP, CPB2, CTDSPL, H3C3, MAPRE1, MYOD1, AK1, EGFL6, EMC6, KCNE1, BMP3, PLOD2, ZC4H2, GNG5, CCDC88A, OSBPL1A, CSRP2, GABARAPL1, MICALL1, GREB1L, PHF20, BCAS2, SUPT4H1, XPO4, FSCN1,
WDR1, QRSL1, NR1I3, HTR3A, COLGALT2, KCNK13, FZD7, MTMR12, NAB1, CCDC15, FNDC11, SPHK2, TREM1, BOLA1, C22orf31, TMEM184B, OBSL1, TNF, COL9A1, H4C5, STEAP3, VCL, VENTX, CATSPERG, UCN,
KIDINS220, IDO1, IRS1, USP47, MMP17, TRIM37, VAT1, PHACTR2, CREBL2, ST7L, GALNT7, UBE2V2, TUBA1C, ZNF821, TAS2R14, BCL6, NPPC, MAEA, CDKN3, H3C12, HKDC1, SPAG16, IFNA4, FSTL1, TUBG2,
RDX, DHX35, DPF1, NFIB, LIMS1, ARHGEF12, MED6, TBC1D16, SLC28A2, USP22, PTPRK, IGKV3-20, VEZF1, CST5, GALE, CACNA2D1, HSPB2, SIRT1, SRP14, MICU1, CLCN1, PSMD12, CNGA1, MT4, TANC2,
SPON2, SCAPER, CEP70, PCDHGA9, DIO3, IFNA16, GZMM, CHPT1, EML4, ARL8B, SERPINB8, MED17, CD3E, PCDHGA3, MIER2, CRYGC, BLTP3B, P2RX2, NRBF2, PLSCR2, DROSHA, KMT5A, MFAP4, ARSF, FBXL5,
TMEM35A, NKX2-5, MYO1B, UNC119B, ARPC1A, COLEC11, CDC42BPA, CITED1, USP9X, ZNF771, GPR21, ARHGAP24, SLC25A1, CCL22, SCRG1, DLG5, FAM114A1, SLC4A5, SMCO4, KCMF1, FAM193A, UBE2Z, FN3K, DBN1, FHIP2B,
PDE8A, CNN3, F10, FRS2, HLTF, KYAT3, KRT37, HERC4, NEUROD4, EIF4A1, SLC30A4, MAPK9, ANXA13, UBAP1, DTYMK, FBXW4P1, FABP4, SLC1A2, PVT1, CAP1, CTSV, SLC7A2, APOBEC1, CSNK1G3, WWC2,
SCGB1D2, TAF1B, IFNAR1, ASXL1, RYBP, CD84, HSP90AA1, PIP4K2C
